ZNF829 (zinc finger protein 829)
Homo sapiens, ChEA3 tissue library, cervix

Content: genes co-expressed with the factor in samples of this tissue

Co-expressed genes (300):
ZNF677 ZNF439 ZNF726 CTB-134H23.3 RSPH3 COL9A1 C6orf141 RP11-229P13.2 SULT2A1 NOS2P3 SLC36A2 DZANK1 ZNF487 OLA1P2 PADI4 RP11-648O15.1 IPO5P1 SNX29P2 ZNF20 ZIM3 CEP112 GP2 CPAMD8 TRIM69 DYNC2LI1
TLR7 CRCP FREM2 RP3-499B10.3 NSG1 ZNF432 USP9Y LRRC37A5P BCAS1 WDR17 ZNF716 ZNF540 RAB36 AS3MT KCNG4 TAF8 ATP1A4 GUSBP5 ZNF461 DMC1 XXBAC-BCX105G6.12 WDR93 SLC19A3 GDF5-AS1 OTUD6A
RP11-58E21.1 CA5A CLCN3P1 PMCHL2 PTPN7 AC092933.4 RPS11P6 ZNF99 RP11-231P20.6 AC098614.2 SLC30A8 CYP2B6 GSTT4 PDE1B ZNF875 SUN3 CFAP299 ZNF250 MTFMT HERC2P8 AMD1P4 TBC1D27P MYL10 RP11-1016B18.1 FHIT
EXD1 AC145141.1 HERC2P5 DEPDC4 SYT5 KNG1 VSIG1 CELP COX18 POLN CYCSP35 LY6G5C NOTO GFRAL RP11-74M13.4 COL28A1 ZSWIM7 CCDC24 ZNF101 SEPTIN14 TNFSF14 IFT22 DTWD2 GFRA1 SSTR2
CCDC27 DSCAM NBEAP1 UGT2A1 TIPE3 IQCN RP11-805F19.4 RP11-302B13.1 BCAS4 OPA3 CNTNAP2 RELN RAMP3 RP11-262D11.2 CCL16 ATP12A KCNA7 DLEC1 RP11-153M7.3 MYH13 ZIC4 SHANK2 RAC1P4 OR7E21P AC126365.1
KRTAP5-4 RP1-140J1.4 SNX18P14 CH17-125A10.1 MYH4 RBMXP2 FAM197Y2 SPTSSB AC068044.1 ZFP2 MCHR2 HNRNPABP1 AGXT KRT8P24 KRT18P51 PPIAP13 CCDC60 DMGDH HNRNPA1P43 PCDH11X RP11-417N10.5 RP11-457M11.6 CFAP107 LRMDA PPP1R14BP2
TTLL10 C2 TBXA2R NPAP1P2 SVIP CLN8 HAVCR1 RPLP0P2 PCDHGA8 CCDC28A-AS1 PPM1K GLYATL2 SNX18P12 SLC39A5 CTD-2349B8.1 LGALS14 ABCC13 RP11-2I17.1 BHMT RP4-701O16.5 AL354828.2 TUBA5P RASL10A PKNOX1 AC074019.2
STARD10 NRROS LRRC43 INSL3 AC111200.2 ZNF567 NOXO1 FAM180A SKA2P1 PCDHA9 CTB-50L17.14 AC027612.3 SMIM22 NPM1P27 BDKRB1 ZNF737 SUCLG2P4 EPHA10 GABPB2 RGS11 RP11-542C16.2 AIRIM GOLGA2P9 PRORY LLNLF-173C4.1
RP11-586D19.1 TEKT3 GTF2IRD2P1 WFDC11 LAMB4 CCDC144NL MITD1 AP006285.1 AP006285.2 ZNF724 ZNF83 FSD1 RP4-673D20.3 FAM221A RPL12P42 ZNF321P CIART AC009967.3 EEF1A1P5 ABHD1 PRND ATP6V0D2 RP5-1000K24.2 SPN ARL5C
GNGT1 RNF223 KRT8P18 NLGN4Y AC136289.1 SHH RP13-198D9.4 ZNF114 BCORP1 PCP4 P2RX2 KCNJ6 DNM1P46 NIBAN3 GTPBP10 SYP TMC1 PANO1 RAB21 TRAPPC4 RP11-553P9.1 AC138517.6 GTF2IRD2 SLFN12L RP11-756P10.3
ILDR1 NRL ILKAP HMGN2P3 ZBTB8B MDS2 NAP1L1P1 MBD5 MAGEB10 CRB3 GPR4 SLC44A4 TMEM266 HMGB1P39 B3GALT1 CFAP91 DCC KANK3 FAM177A1 KCNMB2 TTPAL LMX1B PDCD6IPP2 GNRHR2 KBTBD12
ZNF264 SLC60A1 CTC-429P9.4 SENP2 LRRC57 POU5F1B SRP72P2 PNLIPP1 BCDIN3D FBXL18 CDC5L CFAP251 ZNF418 MYOG RNF180 TCF23 GABRB3 ST18 AK7 IKZF3 SCIMP LRRTM4 SPPL2A PREX2 ITIH5
